Gene list: PMC7299312-pgen.1008601.s017.xlsx-Normal DM DE association-Unnamed 1 DMPK
Species: Homo sapiens
Database: Enrichr library Rummagene kinases
Study: PMC7299312
Set type: gene sets mined from supplementary tables of open-access papers
Resource: https://rummagene.com/

Genes (69):
SHISA6, NTRK3, GPC5, COL25A1, PPP1R10, PTGS2, TEX14, ETV1, PCDHGA2, ICE2, SNRPN, CALML4, TMTC3, MS4A6A, RCBTB2, POLR1H, CIAPIN1, HDAC4, GABRB3, DMD, FCGR2A, TRIM40, TRPC3, SOBP, COL4A6,
PCDH15, PCDHGB8P, RBM26, SHROOM3, MS4A12, NOS2, BRAF, GPSM2, OCA2, LRP1B, PCDHB5, KCNAB1, ZBTB20, SGCD, OCLN, ENTPD4, GRIP2, TMEM71, CNKSR2, TRIM63, ACSM3, FAM13A, XPR1, TPD52L1, CMTR2,
RIOX2, SNURF, MS4A6E, MS4A4A, HDX, TRPM4, ABCA12, SNX6, ADAMTS12, CIART, PPP4R4, PTPRC, IGSF11, MS4A4E, TANC1, NRP1, SVOPL, RPS6KA2, USP38
